Organism: Homo sapiens
Source: Enrichr library Enrichr Users Contributed Lists 2020
Set type: gene lists contributed by users
Resource: https://maayanlab.cloud/Enrichr

Genes (26):
AKT2 CCNE1 EGLN2 EID2 FBXO27 IFNL1 IFNL2 IFNL3 ITPKC MAP3K10 MED29 NFKBIB PAF1 PAK4 PLEKHF1 POP4 PRX PSMC4 RAB4B SAMD4B SARS2 SERTAD3 SHKBP1 SPINT2 SUPT5H
URI1

Set: skyblue
